Organism: Rattus norvegicus
Source: Gene Ontology annotations
Aspect: molecular function
Evidence codes: IBA biological aspect of ancestor; IEA electronic annotation; ISO sequence orthology; TAS traceable author statement

Genes annotated directly (3):
- Bcam (basal cell adhesion molecule (Lutheran blood group)): enables, IBA; IEA; ISO
- Dag1 (dystroglycan 1): enables, IBA; IEA; ISO
- Rpsa (ribosomal protein SA): enables, TAS PMID:8076763; IEA

GO term: laminin receptor activity
Combining with a laminin, a glycoprotein that constitutes the majority of proteins in the basement membrane, to initiate a change in cell activity.
Identifier: GO:0005055
Parent terms: is a cell adhesion mediator activity
